Set: HCC2998 (part 2 of 2)
Species: Homo sapiens
Database: Harmonizome dataset BioGPS Cell Line Gene Expression Profiles
Set type: cell line
Association: gene-cell line associations by differential expression of gene across cell lines
Measurement: gene expression by microarray

Low expression, continued:
PDGFRL PTH TRO PSPN DNAH6 EPHA7 ZNF157 SYCP1 LECT2 PDCD1 INE1 TRIM9 CLIC2 PRAMEF11 PTTG2 FLT4 PLA2G2A EPYC HOXD12 PADI4 MYO15A CPN1 MEIS1 KLHL41 SLC6A5
GPR65 SLC10A2 CCDC88A CKM HAND2 ANKRD55 LRRN3 HTN1 SYN2 TRD KNL1 KLRD1 FABP4 PLA2R1 DIRAS2 SPTLC3 FCAR H2BC11 CLCN4 FABP6 SERPIND1 COLQ GPR143 GLRA2 MAGEB2
RAG1 CIAO1 FGF1 IL33 CASP2 C3 PSTPIP2 ITGA1 TUBA8 HSP90AA1 FZD3 RGS13 PRDM16 NAG18 CNR2 AR CXCR1 BTN2A2 RIT2 HRH3 ZNF268 LHX6 CFAP68 CAPN3 ETAA1
BTNL2 DKK2 CERNA1 SENP7 ABCC9 FGD2 PVALB NDRG2 SPTB SLC11A1 MMP20 LILRA3 LRP2 FCGR2C KRT84 ZNF214 DSTNP2 MGC4859 CYP26B1 SLC66A1 CFHR4 DNAI7 TMOD1 TSPAN9 LRRN2
PPFIA2 KISS1 SEMG1 ZFPM2 FGL2 CXCL6 SEC31B UGT2B28 ZNF767P ADAMTS5 STMN1 HCLS1 CALCA SLC31A2 SNTG2 SLITRK2 LIFR RHCG KIT IAPP CCDC134 LATS1 MYL4 F2RL2 POU6F2
KPNA5 KCNN2 PAX1 NSFL1C ARFGAP1 GNAT2 HYI IFNA5 BACH2 DAAM2 ITGA9 SEC14L2 TEX12 MATCAP2 ZNF835 BCORL1 TADA2A XAF1 ALOXE3 BRINP3 OR7E24 SYNC PPBPP2 ZNF204P LRP1B
KLKB1 CCDC102B DEFB126 TFEC RIBC2 BMP5 GADD45B POLR3F CADM4 ATRN IER5 PKNOX2 CCL25 DPY19L2P2 REPS1 FZD10 NTF3 MLANA C1orf216 KLF12 ZEB2 DNALI1 INHBB APOL2 SFTPA2
USP9Y ECM2 KRT6A TAS2R3 MAG ARL4D ITPR1 CX3CR1 CD93 LPAR3 POU2AF1 VAMP5 FGF7 CD19 LOC100127886 AFP LCOR OR1F2P ADH1B MAK COX7A1 CELA3A HOXD3 BTN2A3P DIP2C
EID1 TAGLN3 VAV3 C8B SGCD RARS2 FGFR1 CLUL1 TXK CRYBA1 KIAA0509 ZNF804A IFT54 SCNN1G PRR16 CAND2 HPCA APBB1IP ST8SIA3 TCF21 SYT11 TNIP3 HBBP1 ACSM1 PCDHB11
ZFP2 KCNK12 KNG1 SV2C GRIA4 TXNRD2 SLC25A21 OSR2 CD69 ZNF177 COL4A3 ADGRB3 TAS2R7 KCNG1 CD180 IL7 TAC1 CD177 USP53 GLDC SNX10 PSG1 ARHGAP22 A2M CCDC69
CCL23 NDUFAF5 STRA6 SEC14L1 ZPBP GNRHR IL3 NAP1L1 IL4 TEX261 LRRTM4 DRD2 ZDHHC8BP KCNA3 CASQ1 ATXN3L ZNF350 TLR5 NELL1 RGS5 BHMT2 CWH43 DLGAP4 ARSJ TAT
CD8B ARB2A KLHL3 ADAMTSL3 MAGEA11 CYP2C9 ZNF334 STATH SSX7 GCM1 MEP1B KLRA1P MAP7D3 RORB CALCB FGF5 CACNG5 UNC13A PRG4 CHD5 ATP4B GABRG3 B3GALT1 SLC7A10 DSC3
MNS1 ORAI2 CHMP6 POLR2J4 MEOX2 RINT1 DNAJC17 AOPEP CZIB GRM5 EEA1 LGALS13 KCNAB3 AGT TRIM52 THPO KLRC3 P2RX7 SCCPDH IDS SEMA3A CABP5 PRPH IGHMBP2 TUBA1A
TSPOAP1 ZNF573 ART1 NR1I3 ZNF235 EPHA4 PRF1 CEP41 TRPM6 ANKRD53 KIAA1549L LMOD1 CRISP3 CD38 CFI MSN ITGA4 SERPINA3 TRH EFS LRP4 CYP27A1 UGT2B15 PGK2 H4C13
GLYAT PRSS21 CABP1 TYROBP RPL23AP7 KRT33A PPY2P HOXD9 CD4 SLC18A3 FST CXCL14 RALYL TRPC3 DNAJC28 ZNF549 ZMYND10 CCKBR ZNF556 PGM5 MAP3K7CL NCAM2 OTULINL TNNC2 MMP24
PSD PTPRZ1 EEF1AKMT2 LINS1 RGCC LDLRAD4 ZNF814 ANGPTL4 CSHL1 CDO1 TUBB1 DGCR6L SPAG6 CCL2 PLAAT2 GFPT2 IFT22 ARMC9 IFNAR2 MUC7 CDHR1 ZNF329 CORO2B PRMT8 MMP13
IKZF2 ZNF211 VNN1 MYH6 BAAT GPR37 CLDN8 FLRT2 ZBP1 JPH2 SP3P GAL3ST4 CNTN2 RANBP17 PLPPR2 PLG SLC35E3 KRT24 GREM2 CFP HSPA1L CYP3A43 IFT81 GJA4 ABHD8
GUCY1B1 MMP3 ZNF280B OLFM4 LYPD1 GALR3 TRIM24 RBP1 FAT2 NPFF KIF24 TCP11 TRPC6 CASR CHRNA4 CBLIF SLC38A4 ST8SIA5 DRC8 THSD4 GFRA1 SPO11 ITFG2 ASPN QKI
TMSB15A PDCD1LG2 UTRN RORA CHI3L1 SCGB1D1 CDH6 H4C2 SCGB1A1 VPS13A MBOAT2 ELAVL2 SYCP2 STAR TRMT44 POLG P2RY10 AFF3 NOL10 CCK ZNF512B IFT25 ANK2 TTN IFT74
NR1I2 MYH3 STMN2 PTPN22 APOL1 CAMK4 SOX11 MAP1LC3C OCM2 KRT16 TMT1A ZNF221 IL24 MAFB GPR52 IL3RA LINC00472 ZNF750 AFM SRPK3 PAX3 SPON1 BCAS4 PIK3R5 TGFBR1
KL ACKR1 SMG6 HMG20A WIF1 TRIM48 SCAPER LRRC20 SLC7A2 AKR1B1 OR10H3 MYBPC3 SERHL2 TNMD BRD9 ANGPT4 TNNI2 GAMT PDE6A COLEC12 TBC1D29P ASB1 HSPB7 TMEM255A CPM
SLC6A1 ZNF134 BRDT ANGPTL2 PCDHB12 SLC27A6 HIVEP2 ITGB2 ACOXL DNAJC6 MINAR1 TBC1D13 ITPR2 PRM2 SLC30A10 KCNV1 ZNF749 ANGPT1 CD80 SF3A3 FGF13 LUZP2 TLL2 CD36 SNAP25
SLCO1A2 CHRNA2 KCNE1 ZBTB3 COL14A1 SHISAL1 LAPTM5 NEFH MNDA MAGEB4 CATSPERZ GBA3 APOBEC3G ZSCAN2 C1QTNF3 PDE6C NPHP1 IL22 PDE4D FRMPD4 IQCH GJA5 PNLIPRP2 HABP4 PHTF1
RYR3 AZGP1 MYT1L TNFSF11 FANCA HSPA12A KCNJ16 PAPOLB ARL6IP4 LILRB4 NPY2R NDRG4 CITED1 ACTL6B MAPRE3 MMRN1 KRT81 ZNF528 ENDOU SMARCD3 GRIP1 RAB11B SYDE1 ANTXR1 FGL1
ABCA8 MS4A3 SFRP1 UGT2A3 SPACA1 MGC12488 ASMTL-AS1 ELOVL4 ZNF419 USP49 CD82 BRS3 BCAS1 ADRA2B CSN3 ESRRG GPRIN2 PAX9 GTPBP10 TLE6 APOBEC3F OMD ATF7 RBMS3 LLGL1
LOC440792 GPR3 GRIA2 TDRD1 EVI2A PKD2L2 CPQ TRIM58 IRAK3 NAT8B IGLV4-60 ATP8B2 ZNF428 CDK5R2 MED22 HBD SHOX2 MTARC2 BTN1A1 B3GALNT1 DDO C1QA EVA1B CEACAM8 EN1
MEGF8 BBS4 GAST MOGAT2 CNKSR2 F7 PDYN GPR176 CEND1 ITGBL1 MYH7B ANKRD28 HIVEP1 IL11RA LRRC31 TPO KCNJ13 IL1A CLCA2 ACSBG1 ALPL IGLL1 ELANE SNAP91 APOF
GRIK1 MMP16 TRIM23 MAP4K4 BLNK MUSK PTGER3 BICRA CACNG2 KLRC4 JCHAIN ADCYAP1R1 ANXA10 OGFRL1 MED31 MS4A1 ERO1B SEMA3E APOB MYOC LRRC19 KIR2DS4 RASA3 NOS2 EPM2A
SLC25A14 SLC4A1AP CTAG2 LDHAL6B MVB12B KIF25-AS1 ANKS1B MELTF CLEC2D ZG16 CYP2A13 CLCNKB HOPX CNN1 KCNMB1 TAF15 ZNF682 MROH9 PTCH2 TAS2R14 KLRF1 GRM3 GFAP LEFTY2 SYTL2
ACTA1 NOC3L ICOSLG PLXDC1 HEATR6 CD70 FPR3 COL3A1 KCNK10 PAK5 DDX43 ASGR1 HK3 NIPSNAP3B ZKSCAN8 ABCG5 CMKLR1 IL2RA VN1R1 MAB21L2 ZNF223 ZNF83 MRC2 KCNJ9 ACE2
PCSK5 FPR1 BEAN1 SCAI MAP3K14 RGS6 ADGRV1 MYL2 EML1 VEGFD TMEM121 APOH CDKL5 PACRG ZNF80 CHST2 CBX1 GIMAP6 ZNF426 PAX2 HRK CLCN6 SLC45A2 PATJ SPATA31F2P
PRUNE2 KCTD14 CLCA3P SCN9A EYA4 CCZ1 XAB2 LUM DGCR5 IFNA6 ZNF493 HHIPL2 STC1 CACNB2 PRPF6 PRKCE GPR50 NDST1 ADGRB2 HOXD11 GZMK PDK3 SRSF6 AP4S1 CAMKMT
USP29 EVC POFUT1 NUDT2 LOC100129648 SLC34A2 SPATA1 EMCN MSR1 CACNA1C ROR1 HTR3B SEZ6L CYP2B6 SEC61A2 B3GAT1 TM7SF3 SHCBP1L ZNF304 TRPC1 KHDRBS2 IL1RN HSD3B2 PI15 ZNF135
ZC3H7B EPHA5 C8ORF60 CD34 CLN8 SEMA6B SOX5 AZGP1P1 ST3GAL2 CTSS SH3GL2 IL6 FSTL4 GTF2H2B NR0B1 R3HCC1L GASK1B LIMS3 TLE4 FBXO4 KIF1A AHSG PLCD1 SMIM7 MYH8
ATP5MC1 HS3ST3B1 PMCHL1 ITGAE INHBA MT4 PRKG1 CEP290 IGLV6-57 NKX2-5 RGS1 RPF1 TMEM223 SPRR1A BCHE MAOB ZCCHC24 TLL1 WIPF1 FAM224A USP2 EXOSC1 RXFP3 CSRNP3 AMPD1
MUC5AC HRH2 AZU1 KCNK2 PDZRN4 HAAO AMHR2 IL2RB CELSR1 PCDHB13 PWAR5 NME5 GLRB GFI1B OR7C2 NME8 DDX6 AQP4 DSTYK PRCP AAMDC FXYD6 TMPRSS3 VENTXP1 OR6A2
ITM2A EDNRA H3-4 NRG2 SOBP KLHL1 CFAP46 BMP2 COLGALT2 FSHB CYTH4 UBE2L3 NLGN4Y GOLGA2P5 FABP7 WNT4 REEP1 TMUB2 CSNK1E MYL6 FBN2 IKZF3 SERPINA7 SEMA3G GSTA3
CBFA2T3 PLXNB3 LILRA2 OR1E1 RHOBTB2 SGCE DLGAP1 SSX1 RETN COL8A1 MCF2L2 CYP2R1 USP27X DES EPS15L1 MOXD1 ENPP2 CHRDL1 SERPINA5 NREP NDRG3 PDE3A COL21A1 N4BP3 PF4V1
UNC93A SLC15A2 LY86 FOXC1 ROPN1B IFNA7 CLDN18 MOS MILR1 OR7A5 STUM CCN3 ABHD18 SYNE3 PURG PNLIPRP1 CETN1 GZMB KANK3 NLRP1 CYLC2 SELE STRADA RAD21L1 LINC00588
CYSLTR1 MYEF2 ST3GAL6 TRHDE VIM PLA2G2F SORBS1 GHSR CT62 MT1HL1 IL12B IL16 UTF1 HOXC10 IL9 ARMCX4 CYP11B1 ZNF639 MDM4 CCDC57 CHRNA6 CRISP1 PRDM14 PPP1R3C VCAM1
ASB4 FHOD1 PHF3 NMNAT2 MR1 RPL23AP32 ATP5MC2 PDE6B ADGRB1 RORC KCNJ10 MCC CSF1R HOXB3 DYNC2I1 PTGS2 LPAL2 TMPRSS15 GUCA1A CTSW NAALADL1 BCL9 TULP2 IL33R SERPINB3
AQP7 MAGEB3 CAB39L CLDN17 CCL8 CTF1 PGLYRP1 SPATA6 GABBR2 MYH15 TCHH SP4 MON2 F2 ROBO3 VIP SST IFT57 SP140 CBARP RFX3 PLK3 F2R MYT1 ADAMTS20
CYTH3 MAP3K3 CLTCL1 ROS1 DROSHA BCL2 SLC10A1 SEC23IP GABBR1 ZNF331 TLX3 CAMSAP1 KIAA1654 ALPG FBLN5 H2BC3 NACA2 GALR2 MMP27 MN1 FCN1 RYR2 ZNF484 DCT MAGEC3
FUT7 PCNX2 SLC4A7 PRKACB ADGB NTAQ1 GLP2R CDKN2C MPZL2 ETV2 GYPA ALAS2 SLC16A8 STEEP1 HK1 ZNF444 RNF2 SNX24 B3GALT2 ENTPD5 AJAP1 DDX25 EXOG TUT7 CACNA1S
HCN2 SPICE1 HTR2B MYO7B TENM4 IRGQ FAM76A NCAM1 ANKRD36BP2 GABRG2 ANKRD36 EGOT DTNA GPRASP1 SLC26A4 FEZ1 BICD2 ERC2 KRT3 ZC3H7A PRKD3 GRAP COL15A1 MAPK8IP1 IBSP
WDR91 HEY2 PCDH11Y MMP19 MAP2K7 ETV7 PNMA1 FRY ACAD10 KCNG2 MC5R LIMK1 CD209 KCNAB1 RDX MBTD1 PLPPR4 EGR3 FGA SDS NEU2 FRS3 INSRR NID2 CACNA1G
ABCC4 FER1L4 GOLGA8H TEX14 MTHFD2L LOC100287590 SBNO1 SLC25A17 DKKL1 TRAT1 MTM1 ABCB4 CALHM2 SETD6 TREX2 CD84 ZFHX2 RAB11FIP3 CST1 CSN2 DCC AKR1D1 BEND5 PCDHA3 GPKOW
TLR7 CLEC4M NRAP ASPHD1 PPP2R3A S100A5 KRT37 SYNE2 KLF9 RPRM CD68 DENND2A NAT8 PDE12 TNFSF4 ZPR1P1 TRDV3 PILRA FCGBP RETREG2 ADGRF1 PDE3B AP3M2 MED16 TCAP
ADAM12 MOCS1 BMP6 TSBP1 EPB42 PLD2 NDUFAF7 TRIM37 HIPK2 S1PR1 GGH TANC2 SALL1 CABP2 MBIP ABCA12 MPPED2 FGF12 TXNDC15 SLC13A2 CALD1 MFAP5 DPY19L1P1 HCG4 PDGFRA
HAL FAM215A AOX1 AICDA ENTPD7 TEDAR NDST3 CFAP43 SUGP2 PRKACG CLDN11 IQCK TAF13 DAPK3 MCF2 LPAR4 TBC1D19 HERC3 AGMAT BCL2L11 CDH15 ELMO2 SUGCT HRH4 DDX46
KRT10 CHRM5 CCP110 SIGLEC6 BTF3P11 LARP6 FNBP1 ZIC3 BRIP1 GNAZ MS4A2 ATN1 IGF1 IGLV1-40 S100A8 ZNF571 LILRB5 MITF OXTR PCP4 PIK3CG ZNF551 SLC6A4 DHDDS STK32B
POFUT2 RUNX1T1 GP9 ST6GALNAC5 LCP2 CXCL9 MTMR7 DOCK5 HTATSF1 TRPC7 LPAR6 PCYT1B NRG1 IZUMO4 NMT2 FGF23 CRYBA2 ZNF264 SLC2A4 TF PRDM8 DYNC1I1 HLA-DRB6 LHX2 GATA1
SUB1 ARG1 ANXA2P3 REEP2 OTUD3 FCF1 EDDM3A PDK4 EXO5 MDM2 GNG10 FLT3LG NFIX ANP32A-IT1 EPPIN ITM2C CNTNAP2 STMN4 ACOT8 ZNF407 ZFHX4 WDR62 H4C8 PTGES CTIF
H1-4 FLT1 LHCGR MT3 FLG POU4F2 SLCO4C1 PGAP1 IGKC ELP6 CDKAL1 HECW1 RPE65 UTY RGS12 ARID4B TSPYL5 POU1F1 MSANTD2 DPT TTI1 AHSP TRIL DPPA4 DDR2
LRRC15 ALDH8A1 UPK2 ALX3 CRP NR5A2 SEMA4F CSPG4 DEPP1 UCP3 PLEKHO2 NKX3-1 CRIM1 MIP LIMS2 CRYBB3 ANAPC15 SLC44A1 HACD1 CRHBP ADGRE1 FXR1 GPM6B HERC2P3 LOC284244
GPC5 FBXL2 ZBTB44 TACR1 AGPAT4 ALLC HDAC9 SGSM2 ASAP3 GFOD3P NANOG H1-5 EPHX3 ZNF280D LILRA1 PAPPA2 REG1B SEC14L4 CYP4A11 HSPB3 APCS HUS1 AVPR1A CLXN ERG
HCFC1R1 LRRC37A4P SLC14A1 MSC GRIN2C SCG5 OR11A1 HLA-DPA1 HOXA11 CDR1 TPK1 DOCK10 F13B NME7 PHC3 PKIG RASGRP1 FPR2 P3H1 CDY1 RAG2 IFNB1 FGF17 KCNJ5 VHL
SLC16A10 CXXC4 SI CARD9 WNT2B SUSD5 PIGZ RPS27L DYNC2H1 MIA2 PRR4 MUC4 MSTN UMOD ZNRF4 MYO16 MAP4 UBA6 CD52 CD96 NTM CPA2 KCNJ8 SEC22A BGN
SLC2A6 MINDY3 ZNF236 EIF5B H2AC16 ZNF695 NCS1 LAMB4 SSPN HAPLN1 HIVEP3 SLC12A1 DUSP14 FSD1 CIC MAPRE2 AGO1 RPL23 CDH19 LOC100506571 IQCC IFNA14 OR2J2 ATG2B CENPI
PLN TMEFF1 COL7A1 DPEP2 SULT1E1 ATP12A TBX1 XYLB FOXA1 FBXL7 HLA-DRA ZNF257 KIR3DL3 OXCT1 LOC100505650 PTBP2 MT2A KRT17 SETBP1 DOK2 AHCTF1 BPESC1 CYP24A1 PPARD RGS20
INVS KCNN1 VIPR2 RNLS FLJ11710 CPLX2 ESM1 KCNV2 KRT13 ST3GAL1 OPRL1 IKZF4 RPA4 OTUD7B CAV3 DENND5A TMEM204 PHKG1 IL10 BTBD7 RGN GPR31 CYP2F1 APOE RGS4
FGD1 C5AR2 P4HA1 FGF4 DNAJA4 HRAS GTPBP1 KCNH6 BCOR RRH ITGB1BP2 EP300 TEX41 GLRA1 LYVE1 ARHGEF40 MNAT1 KIAA0894 GPM6A LY96 HLA-DQB2 PMF1 MAP1A FUT5 WWTR1
LOX PPP2R5D GC H3C6 ZNF516 RPS2P45 S1PR5 ALB CHRD SORCS3 PLAC1 PLCB2 SAA4 JRK MT1H TNFRSF10C FLJ11292 SMAD5-AS1 CCDC88C PGS1 ALDOB PRKRIP1 SEPTIN4 OR2H2 PLCE1
PEG10 CMC4 KCNN3 CCDC181 CNGB3 VWA5A TMEM47 TPR NSA2 CALCR NPHS2 KRI1 UQCRB NRXN1 CLCF1 TBX6 SPATA6L CTNNAL1 VPS13D NNAT AP1S2 SPAG8 MYLK3 ZIC1 S1PR2
NR3C2 TNNT2 PDPN E2F2 DCAF1 LCAT PRKDC MPDZ FAH C1orf105 SERPINA1 ABCB9 IFFO1 KLHL24 OR10J1 NXPH4 SLC6A16 GDPD2 CELF2 ABCB1 WDR76 UBQLN4 DDX4 SLC13A1 CETN2
TP53 PIN4 ELAVL3 LRRC2 ZNF415 ST6GAL1 PRPH2 IL10RA ENG CDC42EP3 KIF5C UNC45A NOVA1 EYA1 IL1R1 IMPG1 ZC2HC1A DNASE1 RBL1 CSRP2 RNASEH1 COPZ1 SLC25A37 ZNF839 SLC4A4
USP6 KIF26B GRK1 CPE NRP2 TNP2 ARHGEF11 LILRP2 CDKN2D KIR3DS1 MGAT4C PPIL2 DCAKD GLRA3 FMO3 SOX2 TFF1 ADAMTS9 HOXC4 GNGT1 CXCR4 HEXA-AS1 VGLL3 PADI1 IFNA10
GH2 SOX12 NPTX1 SLC25A31 PLEKHO1 ANOS1 ZBTB11 ALPK1 SNF8 PDZRN3 BEX1 HOXA4 GPR18 F10 ZFYVE26 TAOK2 RWDD2A MT1G AKAP12 ZMYM3 KIR2DL1 CCL1 ZFY SLC6A2 MYH2
CNTN5 SUMO4 CUTA PCDH12 CLSTN1 TMEM151B BMPR2 VWF PTGER4 KDM4B PLA2G10 RBM4 ABCD2 LDB2 SEMG2 NPR2 ZNF225 PARP2 ANKRD36B MECP2 CD207 ZMAT4 FERMT2 LPIN1 IFNA21
RASAL2 STEAP4 CHGB MT1F GATA3 TTC28 GSN-AS1 KLHL29 FAM222B ADAM2 UBL5 OTC GPNMB CAV1 ECD TUBA3D THEMIS2 TSC22D2 CASP1 DKK4 LRTM1 CNN3 TSHR SPINK2 CCNK
WDR47 HIF3A FZD2 SERPINC1 IL36G STXBP1 IGKV1-5 IREB2 LMX1B IK ANGPT2 LAMA2 FOXP3 MFGE8 PRR11 EMX1 GBP2 SMARCE1 GNB5 CUL9 DBR1 THSD7A NEDD8 TAS2R8 E2F1
CYSLTR2 TASOR RAVER2 TRIM45 GCK COLGALT1 CEP112 ZEB1 HNRNPH3 HTR5A GON4L EFCAB11 KRTAP2-4 ZNF45 DACT1 PPP2R5E CSH1 SRPX2 GSTM3 FN3K ZNF813 PMP2 LYRM4 LTBP1 TRGV5
PHC1 ZNF442 NPPC LORICRIN WDR11 NTAN1 APOBEC3C ACTC1 IL36A TXLNGY AGTR2 MAP7D1 GCG ZNF667 MMP9 OR1F1 TRPA1 KLHL25 ARHGDIB DCAF6 PCDHB17P PINK1 WT1 BBS9 ADRA1A
SAMSN1 RBM12 OS9 DMC1 MTCL2 HNRNPA3P1 NUP54 CDK5R1 CEP83 TUBA3C BBS1 ZNF226 KRTAP5-8 TBX21 SLC22A6 APOA4 DNAJC24 TMEM183A CNPY4 TRIM36 ZNF35 KIF17 WSCD1 CYP2B7P ZSCAN12
HOXC8 IGH SMS FAXDC2 DAZL TAPBPL PTX3 NPR3 DLX2 BICD1 YPEL1 CILK1 PTH2R MOSPD3 PPM1A CXCL5 TEF SOAT1 PLA2G5 FSTL1 SLC4A10 GAD2 HEG1 TGFBR3 TAOK1
BICC1 DOHH PTPRC ARHGAP25 CEP170 CLIC4 THAP9 ALG13 KCNIP1 SPART TCIM CORIN KERA ANKRD40 TBX2 VKORC1 PPP1R16B MYH1 G6PC1 EMSY GEMIN7 KIAA0485 NDUFB3 TCEAL9 ITGB3
POSTN EVI5 SLC22A4 SUZ12P1 MS4A6A ADAMTS8 SHROOM2 UBXN2B EXO1 NPHS1 FOLR2 TRPM3 IGLV3-19 MT1X OR7E19P CD59 ADA2 MAGEH1 BCL2A1 PCOLCE2 CPB1 SNAPC4 PCK1 ITGAL CIB2
SLC9A2 PLEKHS1 MORC1 PTK2B MFF SLF2 EGR4 SIX2 ZNF701 GSK3A TNS1 ZNF674 BCAT1 CRTAC1 ARPP21 SFSWAP TMEM212 HGF TRIM3 TEX13A DNAH7 RB1 PIN1 TRPC4 RAB30
POLR2K MTOR TRPC5 MUC8 VAMP1 KIAA0408 ALPP ATP5F1E DZIP1 CNR1 SH3GL3 HRC ZNF287 AMPD2 LOC100272216 CCSER2 ZNF43 ZNF185 HCFC2 MEIS3P1 PCDHGB6 AGBL5 MCAM EPHA3 ESRRB
DDX3Y SIRPA CETP TMPRSS11E PCDHB1 LIPC FKBP10 C2CD2L ZNF768 DIXDC1 ZNF345 RND2 NDUFB8 FAM90A1 KPNB1 ZBTB32 SLC23A2 TRADD STX2 SIGLEC8 RAPGEF4 PKD1 HAND2-AS1 PTK7 GIMAP4
TBC1D17 FANCC SMR3A NALF1 ASXL1 MAMLD1 LILRA6 SLC22A17 PRRX2 TBCCD1 PPP1R17 MTNR1A CPA4 HSD17B1 DNAJC4 DDT MSMB LPO RHO SUCLG2 HAUS6 CD302 FAM171A1 DAGLA TAC3
ESR2 FAM13B ETV3 APOL5 PRPS1 NHLH2 DMP1 SMC4 CSRNP2 C7 NMBR TENM1 ENO2 PSG2 MEG3 MGC2889 KCNE5 NPY NRF1 OLFML2A CLEC4A GABRR2 RPS6KA2 PKP1 PPM1F
ZNF143 DPP6 PDE11A NABP1 ADAM22 NUP214 DUSP10 DLK1 GBE1 CD74 ANPEP GRP NAGPA IL27RA GUCA2B SOCS3 ATP9A MTHFR CCN5 IL18R1 SCARA3 RAB31 SSNA1 LY6G6E TRAV8-3
COL4A5 GDF5 COL5A1 ZNF112 CCR3 FCN2 KCNF1 GRIK4 TRIO ESYT1 GPR22 TUBB2B LGSN PDLIM4 ZNF254 HTR6 HCAR3 FAP SYNPO RPS21 ATOX1 FUT9 PRKCQ CEP152 LILRA4
AKT3 MYO19 AGGF1 PCDH7 DYRK3 TBXA2R ATOSB CNTNAP1 UBTD1 INSL6 LAS1L TGFB3 GNA12 PCGF2 ST18 CAMK1 QPCT FIRRM PFAS ALDOAP2 PCDHGC3 ACHE ZNF81 FGF22 NPTXR
EIF5A2 LRP6 NUAK1 MICB TTTY15 CYBB ARHGAP29 TMEM132A ODAM ACAT2 MYOD1 PACS1 NTNG1 STOM MCHR1 ADAM5 GYPC SLITRK3 BST1 NF2 EPB41L3 DCAF4 PLXNC1 LOC79999 ARNT
SELL POU5F1P4 CARTPT TUBB6 MRPL20 ZNF208 CPVL S100A3 TRPV2 PPP1CB CP SYT13 CDK20 PCDH8 THY1 MTSS2 ADAM19 GNG11 THRB DNAJC8 CFAP410 DCAF13 PRKD1 HOXC13 JCAD
MPP3 EIF1AY
